Organism: Homo sapiens
Source: Harmonizome dataset DISEASES Text-mining Gene-Disease Association Evidence Scores 2025
Set type: disease
Association: gene-disease associations from automated text-mining of biomedical literature
Measurement: association by text-mining

Genes (13):
TCN2, KRT77, SLC6A7, PTGS1, IL10RA, SIDT1, OXSM, DAP, ENTPD2, DYNLL1, SNAI1, TXK, CHRM1

Set: Fasciolopsiasis
A parasitic helminthiasis infectious disease that involves parasitic infection of the intestine by Fasciolopsis buski. The symptoms include diarrhea, abdominal pain, fever, ascites, anasarca and intestinal obstruction. (Human Disease Ontology, DOID_888)
